GO term: cranial nerve development
Species: Xenopus tropicalis
Database: Gene Ontology annotations
Description: The process whose specific outcome is the progression of the cranial nerves over time, from its formation to the mature structure. The cranial nerves are composed of twelve pairs of nerves that emanate from the nervous tissue of the hindbrain. These nerves are sensory, motor, or mixed in nature, and provide the motor and general sensory innervation of the head, neck and viscera. They mediate vision, hearing, olfaction and taste and carry the parasympathetic innervation of the autonomic ganglia that control visceral functions.
Identifier: GO:0021545
Parent terms: is a nerve development
Child terms with annotated genes: trigeminal nerve development (1); facial nerve development (1); cranial nerve morphogenesis (1); cranial ganglion development (1)
Aspect: biological process
Evidence codes: IBA biological aspect of ancestor

Genes annotated directly (1):
- chd7 (chromodomain helicase DNA binding protein 7): involved in, IBA

Further genes annotated to more specific terms (2):
magoh plxna4
